# smooth muscle layer of renal vein

Organism: Mus musculus
Source: Alliance of Genome Resources curated wild-type expression
Aspect: anatomical structure

Genes expressed here (1):
- Actc1 (actin, alpha, cardiac muscle 1): (TS28, RNA in situ)

Identifier: EMAPA:30019
Parent terms: is a vein smooth muscle; part of renal vein
